# parathyroid gland development

Organism: Sus scrofa
Source: Gene Ontology annotations
Aspect: biological process
Evidence codes: IEA electronic annotation

The process whose specific outcome is the progression of the parathyroid gland over time, from its formation to the mature structure. The parathyroid gland is an organ specialised for secretion of parathyroid hormone.

Genes annotated directly (1):
- GCM2 (glial cells missing transcription factor 2): involved in, IEA

Identifier: GO:0060017
Parent terms: is a gland development; part of endocrine system development
